female pronucleus (GO:0001939)
Homo sapiens, miEAA, GO Annotations indirect mature

microRNAs (2):
hsa-miR-671-5p, hsa-miR-99a-5p
